Gene set: Bone Marrow-L2-Early Erythroid
Species: Homo sapiens
Database: Enrichr library Azimuth 2023
Set type: marker genes of a cell type
Resource: https://azimuth.hubmapconsortium.org/

Genes (9):
APOC1, CYTL1, FSCN1, GATA1, GATA2, ITGA2B, KLF1, MAP7, TFR2
